# TMEM251

Organism: Homo sapiens
Source: miEAA, miRTarBase mature

microRNAs (58):
- hsa-miR-6807-5p
- hsa-miR-6799-5p
- hsa-miR-7108-5p
- hsa-miR-1225-3p
- hsa-miR-887-5p
- hsa-miR-548c-3p
- hsa-miR-5571-3p
- hsa-miR-30b-3p
- hsa-miR-6513-5p
- hsa-miR-607
- hsa-miR-4695-3p
- hsa-miR-149-3p
- hsa-miR-100-3p
- hsa-miR-6779-5p
- hsa-miR-106a-3p
- hsa-miR-6788-5p
- hsa-miR-581
- hsa-miR-3122
- hsa-miR-4726-3p
- hsa-miR-130b-5p
- hsa-miR-30c-2-3p
- hsa-miR-6741-3p
- hsa-miR-3689b-3p
- hsa-miR-450b-5p
- hsa-miR-3680-3p
- hsa-miR-4728-5p
- hsa-miR-1273h-5p
- hsa-miR-557
- hsa-miR-766-5p
- hsa-miR-507
- hsa-miR-5691
- hsa-miR-30c-1-3p
- hsa-miR-6785-5p
- hsa-miR-6758-5p
- hsa-miR-1915-3p
- hsa-miR-3689c
- hsa-miR-3913-5p
- hsa-miR-3689a-3p
- hsa-miR-4762-5p
- hsa-miR-6856-5p
- hsa-miR-6780a-5p
- hsa-miR-6883-5p
- hsa-miR-6805-3p
- hsa-miR-15a-5p
- hsa-miR-16-5p
- hsa-miR-6840-3p
- hsa-miR-3671
- hsa-miR-450a-1-3p
- hsa-miR-7106-5p
- hsa-miR-568
- hsa-miR-3142
- hsa-miR-1277-5p
- hsa-miR-6764-5p
- hsa-miR-4650-5p
- hsa-miR-1245b-5p
- hsa-miR-3163
- hsa-miR-663b
- hsa-miR-1233-3p
